Organism: Danio rerio
Source: Gene Ontology annotations
Aspect: biological process
Evidence codes: IEA electronic annotation; ISS sequence or structural similarity

Genes annotated directly (4):
- fgf1a (fibroblast growth factor 1a): involved in, ISS
- tgfb1b (transforming growth factor, beta 1b): involved in, IEA
- tgfb3 (transforming growth factor, beta 3): involved in, IEA
- tgfb5 (transforming growth factor, beta 5): involved in, IEA

Further genes annotated to more specific terms (5):
cspp1b, aurkb, cdc14ab, cdc14b, cspp1a

GO term: positive regulation of cell division
Any process that activates or increases the frequency, rate or extent of cell division.
Identifier: GO:0051781
Synonyms: up regulation of cell division; up-regulation of cell division; upregulation of cell division
Parent terms: is a positive regulation of cellular process; is a regulation of cell division
Regulates: positively regulates cell division
Child terms with annotated genes: positive regulation of cytokinesis (5)
